GO term: U7 snRNA binding
Species: Bos taurus
Database: Gene Ontology annotations
Description: Binding to a U7 small nuclear RNA (U7 snRNA).
Identifier: GO:0071209
Parent terms: is a snRNA binding
Aspect: molecular function
Evidence codes: IBA biological aspect of ancestor; IEA electronic annotation

Genes annotated directly (2):
- LSM11 (LSM11, U7 small nuclear RNA associated): enables, IEA; IBA
- LSM10 (LSM10, U7 small nuclear RNA associated): enables, IEA
